X-linked sideroblastic anemia with ataxia
Caenorhabditis elegans, Alliance of Genome Resources disease annotations

A sideroblastic anemia that is characterized by decreased production of hemoglobin and ataxia and has material basis in the mutation in the ABCB7 gene.

Identifier: DOID:0050554
Synonyms: ABCB7-RELATED CONDITION; Anemia, sideroblastic, spinocerebellar ataxia; ASAT; Pagon Bird Detter syndrome; SCAX6; sex-linked hypochromic sideroblastic anemia
Parent terms: is a X-linked recessive disease; is a sideroblastic anemia; is a Spinocerebellar Ataxias
Evidence codes: IEA electronic annotation; IMP mutant phenotype

Associated genes (1):
- abtm-1 (ABC transmembrane type-1 domain-containing protein;Iron-sulfur clusters transporter ABCB7, mitochondrial): implicated via orthology, IEA based on ABCB7 (Hsa), ATM1 (Sce); IEA based on ABCB7 (Hsa) | implicated, IMP (tm2721) PMID:21464130
